Organism: Homo sapiens
Source: singleCellBase
Tissue: Tibial articular cartilages

Markers, PMID 32616761 (2):
- HLA-DRA (major histocompatibility complex, class II, DR alpha)
- PTPRC (protein tyrosine phosphatase receptor type C)

Markers, PMID 32616761 (3):
CCL3, H4C3, BIRC5

Cell type: Immune cells, Tibial articular cartilages
Subtypes: Proliferating immune cells
Papers: Synovial cell cross-talk with cartilage plays a major role in the pathogenesis of osteoarthritis
